Organism: Rattus norvegicus
Source: Gene Ontology annotations
Aspect: biological process
Evidence codes: IBA biological aspect of ancestor; IDA direct assay; IEA electronic annotation

Genes annotated directly (5):
- Bet1 (Bet1 golgi vesicular membrane trafficking protein): involved in, IDA PMID:16735505; IBA
- Stx5 (syntaxin 5): involved in, IDA PMID:16735505
- Uso1 (USO1 vesicle transport factor): involved in, IEA
- Vamp7 (vesicle-associated membrane protein 7): involved in, IDA PMID:16735505; IBA
- Vti1a (vesicle transport through interaction with t-SNAREs 1A): involved in, IDA PMID:16735505; IBA

Genes annotated directly: involved in, IBA (5):
Yipf7, Sec22b, Vti1b, Yipf5, Yipf4

GO term: vesicle fusion with Golgi apparatus
The joining of the lipid bilayer membrane around a vesicle to the lipid bilayer membrane around the Golgi.
Identifier: GO:0048280
Parent terms: is a vesicle fusion; is a Golgi organization; part of Golgi vesicle transport
